BH4-deficient hyperphenylalaninemia A
Homo sapiens, Alliance of Genome Resources disease annotations

A tetrahydrobiopterin (BH4)-deficient hyperphenylalaninemia that is characterized by hyperphenylalaninemia, depletion of the neurotransmitters dopamine and serotonin, and progressive cognitive and motor deficits that has material basis in autosomal recessive inheritance of mutation in the gene encoding 6-pyruvoyl-tetrahydropterin synthase (PTS) on chromosome 11q23.1.

Identifier: DOID:0090106
Synonyms: 6-pyruvoyl-tetrahydrobiopterin synthase deficiency; 6-pyruvoyl-tetrahydropterin synthase deficiency; HPABH4A; Hyperphenylalaninemia, BH4-Deficient, Type A; Hyperphenylalaninemia due to 6-pyruvoyltetrahydropterin synthase deficiency; PTS Deficiency
Parent terms: is a autosomal recessive disease; is a tetrahydrobiopterin (BH4)-deficient hyperphenylalaninemia; is a phenylketonuria
Evidence codes: IAGP association of genotype and phenotype; IEA electronic annotation

Associated genes (1):
- PTS (6-pyruvoyltetrahydropterin synthase): implicated, IAGP | implicated via orthology, IEA based on Pts (Mmu)
